# Hereditary sensory and autonomic neuropathy type 1 ORPHA:36386

Organism: Homo sapiens
Source: Enrichr library Orphanet Augmented 2021
Set type: genes associated with a disease
Resource: http://www.orphadata.org/

Genes (104):
ACAP2 ADAM10 ADAM9 ANKIB1 AP1G1 AP3B1 AQR ARFGEF1 ARFIP1 ATL1 ATL3 ATP2C1 ATP6V1A BLZF1 BROX BTBD10 CANX CDC50A CHM CLTC COG6 COPA COPB1 COPB2 CPD
CUL4B DENND4C DLG1 DNAJC13 EFR3A ERBIN EXOC1 EXOC5 FAM91A1 FAR1 GALNT7 GOLGA5 GOLM2 HERC4 IQGAP1 ITCH LAMP2 MAP4K5 MFAP3 NEK7 OSBPL8 PDCD6IP PIGN PSEN1 RAB3GAP1
RC3H2 REEP3 RLIM RNF6 SCAMP1 SCYL2 SEL1L SERINC3 SKIC3 SLC30A5 SLC35A5 SLC35F5 SLC39A9 SLC71A2 SMURF2 SNX13 SNX14 SPTLC1 SPTLC2 SSR1 STAG1 STAM2 STXBP3 TAOK1 TBC1D23
TM9SF2 TM9SF3 TMED10 TMED7 TMEM165 TMEM184C TMEM87A TMEM87B TMF1 TMOD3 TMTC3 TMX3 TRAM1 TRIP11 TRIP12 TWF1 TWSG1 UBA6 UEVLD UHMK1 VPS35 VPS41 VPS4B WASHC4 WASHC5
WDR11 ZBTB41 ZDHHC20 ZMPSTE24
